Organism: Danio rerio
Source: Gene Ontology annotations
Aspect: biological process
Evidence codes: IBA biological aspect of ancestor

Genes annotated directly (1):
- saal1 (serum amyloid A-like 1): involved in, IBA

GO term: positive regulation of synoviocyte proliferation
Any process that activates or increases the frequency, rate or extent of synoviocyte proliferation.
Identifier: GO:1901647
Synonyms: up regulation of synoviocyte proliferation; up-regulation of synoviocyte proliferation; upregulation of synoviocyte proliferation
Parent terms: is a positive regulation of epithelial cell proliferation; is a regulation of synoviocyte proliferation
Regulates: positively regulates synoviocyte proliferation
